# ethanolamine metabolic process

Organism: Arabidopsis thaliana
Source: Gene Ontology annotations
Aspect: biological process
Evidence codes: IBA biological aspect of ancestor; IDA direct assay; IMP mutant phenotype

The chemical reactions and pathways involving ethanolamine (2-aminoethanol), an important water-soluble base of phospholipid (phosphatidylethanolamine).

Genes annotated directly (2):
- AT4G29530 (Pyridoxal phosphate phosphatase-related protein): acts upstream of or within, IDA PMID:34098589
- EMB1075 (Pyridoxal phosphate (PLP)-dependent transferases superfamily protein): acts upstream of or within, IMP PMID:22489147 | involved in, IBA

Identifier: GO:0006580
Synonyms: ethanolamine metabolism
Parent terms: is a amine metabolic process; is a primary alcohol metabolic process
